Gene set: 12096084-Figure3-1
Species: Homo sapiens
Database: Harmonizome dataset GeneSigDB Published Gene Signatures
Study: PMID:12096084
Link: http://genesigdb.org/genesigdb/signaturedetail.jsp?signatureId=12096084-Figure3-1
Set type: PubMedID
Association: gene-PubMedID associations by PubMedID of publication reporting gene signature
Measurement: association by data aggregation

Genes (50):
GNL3L ZFP28 YTHDC2 CD83 RPRD1A SUGP2 RYBP RBMS1 HBG2 GOLGA7 TMEM134 AMPD2 RSRP1 LAIR1 ANP32B FAF2 NCOA1 MMADHC CSRP2 ATF5 RGS16 SEC13 IL7 TCF4 KALRN
PMEPA1 ENPP1 TRMT6 SYT17 PDE6A SCN2B KDR DHCR24 RGS1 RBM33 AUP1 MMP13 DAP3 RAB1A MAST1 ARF1 NRP2 COCH ARGLU1 IDH2 ZNF24 WNT2 GFM2 UFM1 RPS6KA2
